Organism: Mus musculus
Source: MSigDB 2026.2.Mm, GO biological process

Members (8):
Chga, F2, Gpr27, Grp, Nrxn1, Pkd2, Prkd1, Rgs2

Set: GOBP_POSITIVE_REGULATION_OF_PHOSPHOLIPASE_C_ACTIVATING_G_PROTEIN_COUPLED_RECEPTOR_SIGNALING_PATHWAY
positive regulation of phospholipase C-activating G protein-coupled receptor signaling pathway
Exact source: GO:1900738
